# Charcot-Marie-Tooth disease recessive intermediate B

Organism: Homo sapiens
Source: GenCC gene-disease validity submissions

Genes (1):
- KARS1 (lysyl-tRNA synthetase 1): limited (unknown, Labcorp Genetics (formerly Invitae)) PMID:20920668 PMID:23596069; supportive (autosomal recessive, Orphanet) PMID:20920668; moderate (autosomal recessive, PanelApp Australia) PMID:14975237 PMID:23768514

Identifier: MONDO:0013338
